protein localization to chromatin (GO:0071168)
Caenorhabditis elegans, WormEnrichr library GO Biological Process AutoRIF

Set type: genes linked to the term through PubMed papers that mention both

Genes (84):
air-2, anc-1, baf-1, brc-1, cdc-73, cdk-1, ctr-9, dpy-27, dpy-30, emr-1, end-1, F15E6.3, F46C5.9, gei-17, hcp-3, him-10, him-17, him-3, him-6, hpl-1, hpl-2, hsp-16.2, htp-3, htz-1, jmjd-2,
klp-7, lem-2, lem-3, leo-1, lex-1, lig-4, lin-13, lin-15A, lin-3, lin-35, lin-56, lin-8, lmn-1, mdf-1, mdf-2, med-1, mei-1, mei-2, mel-26, mel-28, mep-1, mes-2, mes-3, mes-4, mes-6,
nos-1, nos-2, npp-15, npp-19, npp-8, pafo-1, pat-9, pie-1, plp-1, pop-1, prde-1, rad-51, ran-1, rtfo-1, sad-1, san-1, scc-3, ser-4, set-1, set-2, skn-1, smo-1, snpc-4, sop-2, spe-44,
sun-1, tam-1, tank-1, tpxl-1, unc-84, xnd-1, xol-1, xpf-1, zyg-12
